Fetal Development-L2-Pancreas-Acinar Cells
Homo sapiens, Enrichr library Azimuth 2023

Set type: marker genes of a cell type
Resource: https://azimuth.hubmapconsortium.org/

Genes (9):
- CLPS (colipase)
- CPA1 (carboxypeptidase A1)
- CPA2 (carboxypeptidase A2)
- CTRB1 (chymotrypsinogen B1)
- CTRB2 (chymotrypsinogen B2)
- DLK1 (delta like non-canonical Notch ligand 1)
- GP2 (glycoprotein 2)
- SPINK1 (serine peptidase inhibitor Kazal type 1)
- SYCN (syncollin)
